GO term: LRR domain binding
Species: Arabidopsis thaliana
Database: Gene Ontology annotations
Description: Binding to a LRR domain (leucine rich repeats) of a protein.
Identifier: GO:0030275
Parent terms: is a protein domain specific binding
Aspect: molecular function
Evidence codes: IDA direct assay; ISS sequence or structural similarity

Genes annotated directly (6):
- AT5G44585 (uncharacterized protein): enables, IDA PMID:34535661
- RLP23 (receptor like protein 23): enables, IDA PMID:41361182
- RLP32 (receptor like protein 32): enables, IDA PMID:41361182
- RLP42 (receptor like protein 42): enables, IDA PMID:41361182
- RPP1 (Disease resistance protein (TIR-NBS-LRR class) family): enables, ISS PMID:9811793
- RPP4 (Disease resistance protein (TIR-NBS-LRR class) family): enables, ISS PMID:11846877

Genes annotated directly: enables, ISS (29):
- AT1G22885 (uncharacterized protein)
- AT1G22890 (uncharacterized protein)
- AT1G36622 (uncharacterized protein)
- AT1G36640 (uncharacterized protein)
- AT1G54957 (uncharacterized protein)
- AT1G65481 (uncharacterized protein)
- AT1G65484 (uncharacterized protein)
- AT1G65486 (uncharacterized protein)
- AT1G65490 (uncharacterized protein)
- AT1G65500 (uncharacterized protein)
- AT1G65510 (uncharacterized protein)
- AT2G24195 (uncharacterized protein)
- AT5G00585 (miscRNA)
- AT5G08760 (uncharacterized protein)
- AT5G27765 (uncharacterized protein)
- AT5G36907 (uncharacterized protein)
- AT5G36920 (uncharacterized protein)
- AT5G36925 (uncharacterized protein)
- AT5G44565 (uncharacterized protein)
- AT5G44567 (uncharacterized protein)
- AT5G44568 (uncharacterized protein)
- AT5G44570 (uncharacterized protein)
- AT5G44572 (uncharacterized protein)
- AT5G44574 (uncharacterized protein)
- AT5G44575 (uncharacterized protein)
- AT5G44578 (uncharacterized protein)
- AT5G44580 (uncharacterized protein)
- AT5G44582 (uncharacterized protein)
- AT5G51465 (uncharacterized protein)
